cellular response to increased oxygen levels
Homo sapiens, Harmonizome dataset GO Biological Process Annotations 2025

Any process that results in a change in state or activity of a cell (in terms of movement, secretion, enzyme production, gene expression, etc.) as a result of a stimulus reflecting an increase in the level of oxygen. (Gene Ontology, GO_0036295)

Link: http://amigo.geneontology.org/amigo/term/GO:0036295
Set type: biological process
Association: gene-biological process associations from curated gene annotations
Measurement: association by literature curation

Genes (11):
ATP6V0A2, ATP6AP1, ATG7, CAV1, FASN, ATP6V1G1, ATP6V0D1, FOXO1, VMA12, ATP6V1A, VMA22
